# negative regulation of T cell differentiation in thymus

Organism: Sus scrofa
Source: Gene Ontology annotations
Aspect: biological process
Evidence codes: IEA electronic annotation

Any process that stops, prevents, or reduces the frequency, rate or extent of T cell differentiation in the thymus.

Genes annotated directly (3):
- FOXJ1 (forkhead box J1): involved in, IEA
- IHH (Indian hedgehog signaling molecule): involved in, IEA
- ZC3H8 (zinc finger CCCH-type containing 8): involved in, IEA

Further genes annotated to more specific terms (1):
TMEM131L

Identifier: GO:0033085
Synonyms: negative regulation of thymic T cell differentiation; negative regulation of thymocyte cell differentiation; negative regulation of thymocyte differentiation
Parent terms: is a regulation of T cell differentiation in thymus; is a negative regulation of T cell differentiation
Regulates: negatively regulates T cell differentiation in thymus
Child terms with annotated genes: negative regulation of immature T cell proliferation in thymus (2)
